primary ciliary dyskinesia 19
Xenopus laevis, Alliance of Genome Resources disease annotations

A primary ciliary dyskinesia that is characterized by autosomal recessive inheritance with outer and inner dynein arm defect, chronic sinopulmonary infections, asthenospermia, and immotile cilia and has material basis in homozygous mutation in the LRRC6 gene on chromosome 8q24.

Identifier: DOID:0110608
Synonyms: CILD19; DNAAF11-RELATED CONDITION; primary ciliary dyskinesia 19 with or without situs inversus
Parent terms: is a primary ciliary dyskinesia
Evidence codes: IEA electronic annotation

Associated genes (1):
- dnaaf11.L (dynein axonemal assembly factor 11 L homeolog): implicated via orthology, IEA based on DNAAF11 (Hsa)
